Organism: Homo sapiens
Source: Enrichr library PFOCR Pathways 2023
Set type: genes read from a pathway figure of a published paper
Resource: https://pfocr.wikipathways.org/

Genes (15):
- APOE (apolipoprotein E)
- BDNF (brain derived neurotrophic factor)
- CCL12
- CCL2 (C-C motif chemokine ligand 2)
- CDH2 (cadherin 2)
- CDH5 (cadherin 5)
- CXCL10 (C-X-C motif chemokine ligand 10)
- GDNF (glial cell derived neurotrophic factor)
- ICAM1 (intercellular adhesion molecule 1)
- IL6R (interleukin 6 receptor)
- LTA (lymphotoxin alpha)
- LTBR (lymphotoxin beta receptor)
- PDGFB (platelet derived growth factor subunit B)
- PDGFRB (platelet derived growth factor receptor beta)
- SHH (sonic hedgehog signaling molecule)

Set: PMC6597102 F2
Study: PMC6597102
